GO term: ubiquitin-dependent glycoprotein ERAD pathway
Species: Candida parapsilosis CDC317
Database: Gene Ontology annotations
Description: An ERAD pathway whereby endoplasmic reticulum (ER)-resident glycoproteins are targeted for degradation. Includes differential processing of the glycoprotein sugar chains, retrotranslocation to the cytosol and degradation by the ubiquitin-proteasome pathway. A glycoprotein is a compound in which a carbohydrate component is covalently bound to a protein component.
Identifier: GO:0097466
Synonyms: ER-associated glycoprotein degradation; glycoprotein ERAD; gpERAD
Parent terms: is a glycoprotein catabolic process; is a ERAD pathway; is a response to glycoprotein
Aspect: biological process
Evidence codes: IEA electronic annotation

Genes annotated directly (1):
- MNS1 (mannosyl-oligosaccharide 1,2-alpha-mannosidase): acts upstream of or within, IEA
